Gene set: genotyping
Species: Homo sapiens
Database: Harmonizome dataset GeneRIF Biological Term Annotations
Description: An assay in which variation in the genome is analysed (Experimental Factor Ontology, EFO_0000750)
Set type: biological term
Association: gene-biological term associations from literature-supported statements describing functions of genes
Measurement: association by literature curation

Genes (219):
CYP1A1, PRNP, BDNF, TFR2, NCOA3, MMP1, CCND1, GH1, CTLA4, SERPINA4, GGH, ABCC11, HSD11B2, FCGR3B, P2RX7, FZD4, DNAH8, ACE, CYP1A2, PAX6, KCNJ11, HFE, SCN10A, SLC2A3, CD28,
AHRR, IL4, TGFB1, SLC4A1, SLC14A1, PRPH2, HLA-C, IRS1, CFH, SERPINC1, ADRB1, ATIC, PROM1, TBXA2R, BCL2, GFI1, GRIK2, ERBB2, RPL5, PIK3CA, CHEK2, FOXC1, ANKK1, RHD, HAMP,
MATN1, TFPI2, GSTM1, BDKRB2, LDLR, MPO, HJV, SLC6A4, MC4R, ALK, HSPA1L, CYP2C9, DGCR2, CYP2C19, CNOT3, FTL, DHFR, TCF7L2, ALOX5AP, F8, AMELX, ESR1, DNASE1L1, COMT, SLCO1B1,
GNA11, UGT1A1, LINGO1, SERPINE2, GNB3, CACNA1A, C1QTNF3, MDM2, TPMT, PPARGC1A, CHRNA4, KCTD2, PTPN22, CYP2D6, IL2, HMHB1, SH2B3, PROC, HLA-DQA1, PON1, VKORC1, LIPC, CALR, PPARG, MEFV,
FUT3, UGT2B4, DRD4, NAT2, CFTR, NOD2, HLA-B, ABCC2, LPL, IL6R, ABCB11, CDKN1C, HRAS, ITGB4, MKS1, GHR, DNASE1L3, APOL1, ABO, DIPK1A, ITGB3, IFNL3, PDGFRA, GJB2, ATXN2,
CTNNB1, PROS1, TP53, COL1A1, ART4, MTHFR, SERPING1, IL6, UGT1A6, ERBB3, CNR1, EGFR, GJA5, CYP3A4, SLC40A1, C9orf72, HLA-DRB1, ALDH2, TRPV5, TMEM67, GLRA1, GSTP1, CES1, NEDD4L, ALOX5,
ARMS2, LCT, TUSC3, PSCA, DRD2, VDR, TTR, FN1, HABP2, TNF, ATP5PD, FTO, IL21, PON2, SLC6A3, HMGA2, UGT1A7, SPAST, KIR3DL1, ABCB1, KRAS, HLA-DQB1, CYP3A5, BRAF, FSCN2,
GABRA1, GABRA2, KIT, PLA2R1, GNAQ, SLC29A1, MYO9B, DNASE1L2, PSORS1C1, SERPINA1, ADH1B, UBASH3A, PTGS2, CCR5, HLA-DRA, SCN5A, JPH3, KCNH2, USP9Y, OPRM1, IL10, IL1B, HCP5, IL13, PTEN,
FGFR3, CCR2, ATM, TYMS, CD14, KEL, CHRNE, CYP21A2, HSPA1B, CYP2B6, APOE, GABRB2, FLG, EVI5, KIR3DS1, PLCD1, IGF1, KIF6, ABCB4
